Gene list: Myoclonic Epilepsy
Species: Homo sapiens
Database: Enrichr library GeDiPNet 2023
Set type: genes associated with a disease
Resource: http://gedipnet.bicnirrh.res.in/

Genes (48):
ADRA2B AFG3L2 ATN1 CACNB4 CERS1 CHD2 CILK1 CLCN2 CLN6 CNTN2 CPLX1 CTF1 CTNND2 EFHC1 EPM2A GABRA1 GABRD GABRG2 GDF1 GOSR2 HEXB JRK KCNC1 KCNQ3 KCTD7
LMNB2 MARCHF6 NEU1 NHLRC1 PCDH19 PMP22 POMC PRDM8 PRICKLE1 PRNP RAPGEF2 SACS SAMD12 SCN1A SCN1B SCN2A SCN9A SERPINI1 STARD7 STXBP1 TBC1D24 TNRC6A TSC1
